SNU1079
Homo sapiens, Harmonizome dataset CCLE Cell Line Gene CNV Profiles

cell line derived from biliary_tract (Cancer Cell Line Encyclopedia)

Set type: cell line
Association: gene-cell line associations by copy number variation of gene across cell lines
Measurement: copy number variation by microarray

High copy number (961):
MIR139, PDE2A, LOC643339, SPANXN1, RERGL, MIR3974, CASP12, BMAL2, MRPS35, REP15, KLHL42, MANSC4, ATG16L2, MIR4692, ARAP1, STARD10, FCHSD2, INPPL1, PHOX2A, FOLR2, CLPB, SMCO2, PPFIBP1, MEIS1, STK38L,
INTS13, FGFR1OP2, TM7SF3, MED21, C12orf71, KRT16P3, TMTC1, LAMTOR1, ANAPC15, FOLR3, FOLR1, MIR708, MIR5579, OVCH1, LRTOMT, MIR3165, CACNA2D4, PTHLH, NARS2, FAR2, ERGIC2, IL18BP, RNF121, NUMA1, AEBP2,
TENM4, ITPR2, LOC643733, PLEKHA5, FAM86C1P, LOC100129216, DEFB108B, CCDC91, SSPN, BHLHE41, XRRA1, POLD3, RNF169, MIR4696, TPBGL, ARRB1, MIR326, LOC100133315, KCNE3, LIPT2, SPCS2, NEU3, PDGFD, USP35, LOC283214,
GAB2, RASSF8, RASSF8-AS1, CHRDL2, PPME1, ARHGAP42, MIR4302, SERPINH1, SLCO2B1, OR2AT4, KCTD21, KCTD14, CLNS1A, NDUFC2, ALG8, NDUFC2-KCTD14, AAMDC, THRSP, AQP11, INTS4, RSF1, GDPD5, MAP6, MOGAT2, KLHL35,
RPS3, SNORD15A, SNORD15B, PAK1, C2CD3, TRPC6, MIR3920, UVRAG, PGM2L1, CNTN5, DGAT2, GCFC2, ANGPTL5, P4HA3, LMNTD1, MMP8, RASA4CP, SPDYE1, PGR, STARD3NL, NEUROD6, KRTAP5-8, KRTAP5-7, AOAH-IT1, KRTAP5-9,
KRTAP5-10, MIR1200, AOAH, HERPUD2, MMP13, MMP12, MMP1, WTAPP1, MMP10, MMP3, GUCY2EP, TSKU, ADCYAP1R1, AQP1, GHRHR, MMP27, MMP7, MMP20, MATCAP2, ANLN, LOC401320, GARS1, GGCT, NOD1, DICER1,
MIR3173, EEPD1, DKFZP586I1420, B3GNT6, OMP, CAPN5, GDPD4, MYO7A, DCUN1D5, CRHR2, INMT, NADSYN1, DICER1-AS1, C10orf67, KRTAP5-11, GPR141, SFRP4, EPDR1, CEP126, NME8, PPP1R17, DYNC2H1, VPS41, CFAP144P1, DPY19L2P1,
SEPTIN7, LINC02909, PRR15, FKBP14, MTURN, PLEKHA8, BCAT1, MIR550A1, MIR550B1, IRAG2, SCRN1, ACER3, ZNRF2, MINDY4, INMT-MINDY4, BIRC3, BIRC2, TMEM123, ITPRID1, GTF2A1, LOC401324, DPY19L1, CLMN, DHCR7, AMPH,
MIR550A2, LINC00997, MIR550B2, ZNRF2P1, LSM5, NPSR1-AS1, LOC100130673, NPSR1, AVL9, YAP1, CFAP300, ELMO1, TRIL, LOC100506497, WIPF3, JAZF1-AS1, MPLKIP, DPY19L1P1, LINC00957, MIR4649, DBNL, AEBP1, POLM, MYL7, POLD2,
YKT6, GCK, PGAM2, POU6F2-AS1, CDK13, LOC100506895, CPVL, FLJ42102, YAE1, LOC646999, RALA, STK17A, MIR3943, LINC00265, C7orf25, PSMA2, MRPL32, PURB, MIR4657, OGDH, SNORA9, SNHG15, MYO1G, SNORA5C, SNORA5B,
SNORA5A, TBX20, PLCZ1, CAPZA3, NPAS3, TMED4, DDX56, COA1, NPC1L1, NT5C3A, PDE1C, RP9P, CAMK2B, KBTBD2, KRAS, HOTAIRM1, HOXA2, HOXA1, RANGRF, SLC25A35, BLVRA, URGCP-MRPS24, MRPS24, URGCP, TAX1BP1,
LINC00324, TMEM231, JAZF1, AURKB, UBE2D4, POLR2J4, PPIA, H2AZ2, NACAD, FASTKD4, RAMP3, STON2, ZMIZ2, MIR148A, CREB5, PFAS, CTC1, GLI3, CHN2, DNAI7, ETFRF1, CNTROB, BMPER, TRAPPC1, NPY,
SNX10, RP9, SPDYE4, CBX3, KIAA0087, CCDC42, HNRNPA2B1, LINC02860, LOC441204, NFE2L3, BCL2L2-PABPN1, PPP1R3E, BCL2L2, PABPN1, INHBA-AS1, INHBA, SLC22A17, MIR4314, ALOX12B, EFS, CMTM5, MYH6, IL25, ALOX15B, GUCY2D,
OSBPL3, HES7, CHST5, SKAP2, GSDME, VAMP2, HOXA13, HOXA11, HOTTIP, HOXA11-AS, PER1, PALS2, HOXA10-HOXA9, HOXA6, HOXA7, HOXA4, MIR196B, HOXA10-AS, HOXA-AS3, HOXA3, HOXA10, HOXA9, HOXA5, SEPTIN7P2, RNY5,
ADCY1, IGFBP3, IGFBP1, ALOXE3, NUP42, TMEM107, ARHGEF15, CDC14C, MIR4521, BORCS6, CCM2, CLK2P1, CCDC126, FAM221A, RPS2P32, TRA2A, GPNMB, MALSU1, RPL26, RNF222, IGF2BP3, KRABD2, LOC100128288, KCNAB3, SCARNA21,
LOC284023, CHD3, CYCS, NPVF, SPMIP4, FKBP9, PRPS1L1, SOX5, KDM6B, TMEM88, NAA38, CYB5D1, SNX13, NUDCD3, ZNRF2P2, DPY19L2P3, MIR550A3, HOMEZ, MIR4656, AP5Z1, MFSD6L, FOXK1, LOC100506178, IL6, TOMM7,
SENP3-EIF4A1, EIF4A1, SNORA48, SNORD10, SNORA67, LINC02902, SOX15, MPDU1, CD68, SENP3, TNFSF13, EVX1, SNORD93, VWC2, HIBADH, ATP1B2, LINC00525, HYCC1, GSKIP, ATG2B, RNASE1, BDKRB2, C14orf132, BDKRB1, MYH10,
SP4, PIK3C2G, OR6S1, ZDHHC4, RPL23P8, PSMG3, SP8, PSMG3-AS1, TFAMP1, INTS15, ZNF853, ABCB5, ZNF12, PKD1L1-AS1, HECW1, TMEM196, FERD3L, NDEL1, PIK3R6, LOC646762, WRAP53, LOC100130849, CDCA7L, RPL29P2, CCDC198,
NAA30, COXFA4, DERL2, SAT2, C1QBP, GRID2IP, FAM220A, RAC1, KDELR2, FXR2, TNFSF12, TNFSF12-TNFSF13, LOC339166, SHBG, NLGN2, SPEM2, SPEM1, SLC35G6, POLR2A, CHRNB1, ZBTB4, TNS3, CYTH3, TMEM102, FGF11,
TWIST1, MICALL2, OR1G1, RNASE6, EDDM3B, MACC1-AS1, PMS2CL, MACC1, ANG, MIR339, EDDM3A, INTS1, SUN3, KLHL7, ZPBP, TMEM184A, MAFK, C7orf57, HUS1, SPMIP7, RNF216P1, RADIL, PAPOLB, RBAKDN, RBAK-RBAKDN,
RBAK, RAPGEF5, RNF31, CHMP4A, REC8, TM9SF1, IRF9, TSSK4, IPO4, MDP1, NEDD8, GMPR2, NEDD8-MDP1, TINF2, MMD2, TGM1, DAGLB, MRM2, MIR3146, POLR1F, NUDT1, SNX8, PLSCR3, TMEM256-PLSCR3, PIK3R5,
TMEM256, WSCD1, TNK1, AK7, CARD11, DHRS7C, CFAP52, ADPRM, TMEM220, SCO1, MAGOH2P, ELFN1, UPP1, MIR4655, EFNB3, MIOS, RPA3, OR1A2, NTN1, AIMP2, SLC2A4, EIF3B, EIF2AK1, UMAD1, OR1D5,
USP42, EIF5A, ACAP1, GPS2, NEURL4, KLHL7-DT, YBX2, CHST12, LOC728392, MIS12, RPAIN, BBS9, NUP88, PIRT, TMEM238L, OCM, SCIN, SLC29A4, MYH3, MYH4, RNASE9, MYH1, PARP2, RPPH1, MDGA2,
RNASE12, ITGB8, RNASE11, PKD1L1, MYH2, ARL4A, GPR146, GPER1, TMEM106B, ALOX15P1, MIR4520-1, C17orf100, MIR4520-2, LINC00641, DNAH11, ERG28, SLC13A5, MIR1253, FIGNL1, IKZF1, CBLN3, SDR39U1, KHNYN, RIPK3, NFATC4,
NYNRIN, LTB4R2, CIDEB, ADCY4, RABGGTA, LTB4R, NOP9, DHRS1, SERPINA6, SERPINA10, PPP4R4, IFI27L2, IFI27, IFI27L1, DDX24, OTUB2, ZNF815P, FBXO39, FAM181A, FAM181A-AS1, RCVRN, CCDC197, XAF1, ASB2, FLJ44511,
OR11G2, PDGFA, PER3P1, BRAT1, GLP2R, ZFAND2A, C1GALT1, AMZ1, TXNDC17, TTYH3, CRPPA-AS1, MED31, UNCX, ZNF594, OR1D2, SLC52A1, USP43, PHF14, DNAH2, MAD1L1, USP6, NLRP1, LOC100130950, SCIMP, MYH13,
ZNF232, OR1A1, ACADVL, MIR324, GABARAP, DVL2, CTDNEP1, CLDN7, ELP5, PHF23, ZFP3, OR1E2, OR3A1, OR3A2, SERPINA11, ASPA, SPATA22, OR3A3, OR1E1, OR3A4P, MYH8, BZW2, GLCCI1, WIPI2, STK31,
HASPIN, RNASE10, PNP, CCNB1IP1, TTC5, SNORD126, MIR4648, LFNG, RNF216-IT1, TNRC18, ICA1, OR5AU1, ITGAE, HNRNPC, DDC-AS1, DDC, FLVCR2, KIAA0753, SERPINA1, LOC442497, FOXL3-OT1, GET4, ABCA13, RAP1GAP2, ADAP1,
SUN1, TTLL5, SLC6A10P, DNAAF5, TMEM253, ZNF219, ALOX12P2, PRKAR1B, TEKT1, MEOX2, TSPAN13, CAMTA2, ENO3, INCA1, SPAG7, FAM20C, TP53, KIF1C, PAFAH1B1, CLUH, SERPINA12, DLG4, SOSTDC1, ANKMY2, AHR,
ASGR1, OR1D4, PIMREG, AIPL1, TRPV3, DHX33, PITPNM3, COL28A1, SLC35F4, TARP, RNF216, ACTB, OSGEP, PIP4P1, KLHL33, APEX1, FSCN1, MIR589, FBXL18, RABEP1, DCAF5, TEP1, POM121L12, LOC100131257, RNASE4,
DKFZp434L192, DAZ1, CYB5D2, AGR2, NXPH1, STEAP1B, CLEC18C, OR11H4, OR11H6, THSD7A, PLEKHB1, COA4, SLC16A11, CLEC10A, MRPL48, STX8, PAAF1, ARHGEF40, RNASE8, RNASE7, METTL16, TPPP2, NDRG2, RNASE13, PMS2,
P2RX5, EMC6, P2RX5-TAX1BP3, TAX1BP3, SGSM2, ARRB2, PLD2, GLTPD2, PSMB6, MED11, CHRNE, C17orf107, SNORD127, HDAC9, SLC25A11, RNF167, GP1BA, PFN1, IQCE, FKBP3, ANKFY1, SERPINA9, MNT, KLHL28, PRPF39,
FANCM, RELT, LRRC72, VWDE, SHPK, TSR1, SNORD91B, SNORD91A, SRR, DGKB, ATP2A3, CHLSN, UBE2G1, VIPAS39, ISM2, AHSA1, SHISA6, GAS7, TRPV1, SLIRP, SLIRP-OT1, PELP1, C6orf58, ADCK1, SLC39A2,
ALKBH1, METTL17, LOC650226, RNASE2, GNA12, CRPPA, CYP2W1, MOAP1, LYSET, ZZEF1, COX19, ZNF18, AGR3, P2RX1, ACTN1, THEMIS, RAB6A, DNAJB13, COBL, GPR65, HISLA, LOC100506713, ALOX12, MIR497HG, SLC16A13,
RNASEK-C17orf49, MIR497, MIR195, RNASEK, BACC1, BCL6B, ASGR2, DNAH9, VMO1, ZMYND15, P2RY6, P2RY2, CXCL16, MINK1, TOGARAM1, GRB10, SMTNL2, CTNS, TMEM95, KCTD11, SUGCT, GON7, UBR7, COX8C, SPTLC2,
ZFP36L1, ITPK1-AS1, BTBD7, UCP2, UCP3, TM4SF5, NCBP3, ZNF890P, PHKG1, SUMF2, TIMM9, TOMM20L, FAM168A, MYBBP1A, GGT6, ARHGEF17, CAMKK1, ATP5MJ, TDRD9, RD3L, SNW1, PPP1R13B-DT, CDK19, PSMA3, ARID4A,
PSMA3-AS1, NUPR2, CHCHD2, CCZ1, ITPK1, MIR744, SNORA15, CCT6A, NIPSNAP2, PSPH, SEPTIN14, MRPS17, ZNF713, HLA-H, ACTR10, PTPRK, SLC22A16, SPNS2, MIR3664, MAP2K4, OVCA2, DPH1, MIR212, MIR132, GALC,
HIC1, LOC284009, RTN4RL1, FKBP9P1, LRP10, SLC7A7, OXA1L, ALOX15, SPNS3, MMP14, MRPL52, ZFYVE21, XRCC3, PPP1R13B, MARK3, TRMT61A, CKB, SNORA28, EIF5, BAG5, UNC79, MIR4710, KLC1, CLBA1, CDCA4,
MIR3183, GPR132, MIR22HG, MIR22, TLCD2, SCARF1, TIMM22, BHLHA9, RILP, PRPF8, MYO1C

Low copy number (371):
VASH1, LRRC74A, PRKCH, L2HGDH, PTGDR, TMX1, LINC00640, FRMD6-AS1, PTGER2, ADAM21, TXNDC16, COX16, ADAM21P1, CNIH1, GMFB, CGRRF1, CDKN3, KTN1, KTN1-AS1, LINC00520, TBPL2, WDHD1, SOCS4, MIR4308, MAPK1IP1L,
LGALS3, DLGAP5, FBXO34, LINC03033, SYNDIG1L, VRTN, ABCD4, VSX2, SIX1, SIX4, SIX6, C14orf39, TRMT5, CDC50B, NID2, SLC38A6, ESRRB, LOC145474, PCNX1, DPH6-DT, SMOC1, RPL13AP3, ANGEL1, CDKL1, DMAC2L,
ABHD12B, SOS2, RTRAF, TRIM9, CELA3A, SYNJ2BP, GCH1, SYNJ2BP-COX16, TMEM260, SERTAD4BP, OTX2, MIR4708, ATG14, FUT8-AS1, PPM1A, MNAT1, MIR1247, DIO3OS, DIO3, LOC100506585, SNORD56B, TGFB2, CCDC196, MAP4K5, PYGL,
GNG2, HIF1A-AS2, SAMD4A, LRCH3, BEGAIN, DLK1, SNORD113-1, SNORD113-2, MEG8, MIR495, SNORD114-6, MIR665, MIR493, MIR539, MIR411, SNORD114-1, MIR381, MIR380, MIR889, MIR136, MIR300, MIR337, MIR654, MIR494, SNORD114-14,
SNORD114-4, SNORD114-5, MIR2392, SNORD114-15, RTL1, SNORD114-29, SNORD114-28, SNORD114-27, MIR376C, SNORD114-16, SNORD114-8, MIR127, MIR376A2, MIR299, SNORD113-4, SNORD113-5, SNORD113-6, MIR1193, MIR431, MIR432, MIR376A1, MIR433, MIR376B, MIR379, SNORD114-9,
SNORD114-12, MIR487B, SNORD114-31, SNORD114-30, SNORD113-7, MIR1185-1, SNORD113-9, SNORD114-11, SNORD114-10, MIR543, SNORD114-13, SNORD114-17, MIR1185-2, SNORD114-3, SNORD114-2, SNORD114-7, SNORD114-19, SNORD114-18, SLC25A47, SLC25A29, MIR485, MIR668, MIR412, MIR369, MIR655,
MIR541, MIR409, MIR154, MIR134, MIR656, MIR382, MIR377, MIR410, MIR487A, MIR496, MIR345, MIR323B, EML1, LINC01550, LINC02914, DEGS2, EVL, BMP7, TTC8, HEATR5A, ATL1, FRMD6-AS2, SLC8A3, FAM86C2P, PELI2,
SNAPC1, SYT16, RHOJ, YY1, OTX2-AS1, LINC00523, SNORD114-23, MIR758, MIR1197, MIR323A, MIR329-1, SNORD114-22, SNORD114-21, SNORD114-26, SNORD114-25, SNORD114-24, MIR329-2, SNORD114-20, MEG3, MIR770, WARS1, WDR25, HHIPL1, SETD3, FOXG1,
LINC01551, HECTD1, CYP46A1, ADAM22, FOXN3-AS2, NR3C2, SAV1, NIN, FRMD6, MEG9, CCDC85C, CCNK, RPS6KA5, FOXN3-AS1, DLGAP1, PRKD1, SIPA1L1, EML5, REDIC1, ABCD2, UGT2B28, FUT8, KIF21A, DPF3, CPNE8,
ALG10B, KDM4C, HIF1A, LOC100129345, LINC00290, EFCAB11, OR52N1, KIF1A, OR52N5, LRFN5, BCRP2, NUBPL, LIN52, CROCC, POTEG, KCNH5, COL4A2, GPHN, APOL4, MRGPRF, SPRYD3, MRGPRD, C11orf24, WDR47, IGHMBP2,
MIR4691, ALDH3B1, NDUFS8, MRPL21, TCIRG1, KMT5B, GAL, TESMIN, LRP5, SLITRK1, CHKA, ZBTB20, FOXN3, TOP6BL, RCE1, LRFN4, BRMS1, B3GNT1, RIN1, SLC29A2, SSH3, ANKRD13D, CD248, FGF4, NDUFV1,
NUDT8, DOC2GP, ACY3, GSTP1, TBX10, PTPRCAP, CORO1B, CDK2AP2, TMEM134, RPS6KB2, GPR152, CABP4, CABP2, CARNS1, UNC93B1, ACTN3, RBM14, CCDC87, ALDH3B2, TBC1D10C, CCS, ZDHHC24, PPP1CA, RAD9A, CLCF1,
RBM4, RBM4B, RBM14-RBM4, SPTBN2, C11orf86, PC, BBS1, NPAS4, YIF1A, CNIH2, TMEM151A, PACS1, RAB1B, KLC2, FGF3, EIF1AD, BANF1, SF3B2, CST6, CATSPER1, GAL3ST3, CERS6, GRK2, KDM2A, SLC2A13,
PPP6R3, SPANXA2-OT1, PITPNM1, AIP, PELI3, MRPL11, POLD4, CPT1A, RHOD, SART1, DPP3, KAT5, RNASEH2C, AP5B1, TSGA10IP, CTSF, SYT12, MIR548K, FADD, SNX32, C11orf68, DRAP1, CTSW, FIBP, CCDC85B,
FOSL1, PPFIA1, CTTN, MUS81, KCNK7, LOC100130987, ANO1, NLRP2, CFL1, DCC, SCYL1, POM121L8P, EHBP1L1, ZNRD2-DT, FAM89B, ZNRD2, MIR4489, RELA, SIPA1, MIR4690, MAP3K11
